Organism: Homo sapiens
Source: Harmonizome dataset DisGeNET Gene-Disease Associations
Set type: disease
Association: gene-disease associations curated from genetic association studies
Measurement: genetic association by data aggregation from genome-wide association and other genetic association studies

Genes (837):
ABCB1, ABCB6, ABCG2, ABO, ACKR1, ACTL9, ACVRL1, ADA, ADAD1, ADAM10, ADAM11, ADAM17, ADAM33, ADAMTS2, ADM, ADSS2, AGXT, AHI1, AHR, AHSA1, AIMP2, AKR1C3, AKT1, ALB, ALCAM,
ALDH1A1, ALDH7A1, ALOX12B, ALOX15, AMBP, AMELX, ANAPC1, ANGPT2, ANKRD1, ANKRD16, ANO3, ANOS1, ANXA1, ANXA6, APOC1, AQP3, ARHGAP15, ARHGEF2, ARHGEF40, ARHGEF5, ARID1B, ARMH1, ARRDC1, ARTN, ASTN1,
ATXN2, AUTS2, AZGP1, BACH1, BACH2, BATF3, BCL11B, BCL2, BCL2A1, BCL3, BDNF, BLMH, BLTP1, BMX, BNC2, C1QL1, CA2, CA5A, CABIN1, CAMP, CARD11, CARD14, CASP1, CASP14, CASP8,
CASR, CAV1, CAV2, CAVIN1, CCDC80, CCDC88B, CCL1, CCL11, CCL13, CCL17, CCL18, CCL2, CCL20, CCL22, CCL23, CCL24, CCL26, CCL27, CCL3, CCL4, CCL5, CCL7, CCL8, CCR10, CCR2,
CCR3, CCR4, CCR5, CCR6, CCR8, CD14, CD163, CD1A, CD1C, CD207, CD247, CD28, CD3G, CD40, CD48, CD55, CD59, CD68, CD80, CD86, CDH1, CDKAL1, CERS3, CERS4, CFHR4,
CHD8, CHGA, CHI3L1, CHRNA4, CHST3, CKAP4, CKLF, CLDN1, CLDN23, CLDN3, CLDN4, CLDN7, CLDN8, CLEC10A, CLEC16A, CLEC7A, CLOCK, CMA1, CNGB1, COL15A1, COL1A1, COL5A1, COL5A2, COL5A3, COL6A2,
COL6A3, COL6A5, COL6A6, COLQ, CRABP2, CRH, CRHR1, CRISPLD2, CRK, CRNN, CRP, CSF1, CSF2, CST6, CSTA, CTLA4, CTRL, CTSE, CTSH, CTSV, CUX1, CX3CL1, CX3CR1, CXCL1, CXCL10,
CXCL13, CXCL17, CXCL2, CXCL8, CXCL9, CXCR2, CXCR3, CXCR4, CYBA, CYBB, CYBC1, CYP24A1, CYP27A1, CYP27B1, CYP2D6, CYP2R1, CYSLTR1, D2HGDH, DDX41, DEFB1, DEFB103A, DEFB103B, DEFB4A, DEFB4B, DESI1,
DHCR7, DIAPH1, DLGAP1, DNAJC21, DNM1L, DNMT1, DNMT3A, DOCK8, DPP4, DSC1, DSG1, DUSP1, EBI3, EBNA1BP2, EDA, EDAR, EDARADD, EDN1, EFHC1, EFHD2, EFL1, EGF, EGFR, EGR2, ELOVL3,
ELOVL6, EMCN, EMSY, ENG, ENO1, EPAS1, EPHB2, ERAP1, ERAP2, ERBB2, ERCC2, ERCC3, ESRRB, ETS1, EVI5, EXOC6B, EYA2, F2RL1, F3, FA2H, FADS1, FADS2, FAF2, FAP, FAR1,
FAR2, FAS, FASLG, FCER1A, FCER1G, FCER2, FCGR3A, FCGR3B, FECH, FEV, FGD2, FGF12, FIP1L1, FLAD1, FLG, FLG2, FLI1, FLNB, FLT4, FLVCR1, FN1, FOS, FOSB, FOSL2, FOXO1,
FOXP3, FOXQ1, FUT2, GABPA, GATA3, GEM, GGNBP2, GINS1, GLB1, GLI2, GNA11, GNAQ, GORASP1, GPT, GRAP2, GRP, GSAP, GSDMA, GSTK1, GSTM1, GSTP1, GSTT1, GTF2E2, GTF2H5, GZMB,
HAS3, HAVCR1, HAVCR2, HCLS1, HDAC4, HLA-C, HLA-DOA, HLA-DQA1, HLA-DQB1, HLA-DRB1, HMGB1, HNMT, HPGD, HPGDS, HRH4, HRNR, HSD11B1, HSPA4, ICAM1, ICAM5, ICOS, ICOSLG, IDO1, IFITM2, IFNA1,
IFNA13, IFNAR1, IFNG, IFNGR1, IFNL3, IKZF2, IL10, IL10RB, IL12A, IL12B, IL12RB1, IL12RB2, IL13, IL13RA1, IL13RA2, IL15, IL15RA, IL16, IL17A, IL17B, IL17C, IL17D, IL18, IL18BP, IL18R1,
IL19, IL1A, IL1B, IL1RN, IL2, IL20, IL21, IL21R, IL22, IL23A, IL23R, IL25, IL26, IL27, IL2RA, IL2RB, IL31, IL31RA, IL32, IL33, IL33R, IL36G, IL37, IL4, IL4R,
IL5, IL5RA, IL6, IL6R, IL6ST, IL7, IL7R, IL9, IL9R, INPP5D, IQGAP1, IRAK2, IRAK3, IRF2, ISG20, ITGAM, ITK, ITLN1, ITPR3, IVL, JAK1, JAK2, JAK3, JAZF1, JCHAIN,
JUN, JUNB, JUND, KANSL1, KDF1, KHSRP, KIDINS220, KIF3A, KIR2DS1, KIR3DL1, KLK1, KLK11, KLK5, KLK6, KLK7, KPRP, KRT1, KRT10, KRT14, KRT16, KRT17, KRT20, KRT9, KYNU, LANCL1,
LATS1, LBR, LCE3B, LCE3C, LCLAT1, LCN2, LELP1, LGALS1, LIG4, LILRA6, LINC02210-CRHR1, LOC102723971, LPP, LRPPRC, LRRC32, LRRC43, LTA, LTB, LTB4R, LTF, LXN, MAOB, MAPK1, MAPK14, MAPK8,
MARCHF3, MARCO, MAS1, MBL2, MBP, MBTPS2, MCC, MCUB, MGLL, MIF, MIPEP, MLF2, MME, MMP9, MPLKIP, MPO, MRC1, MS4A1, MS4A2, MSC, MSMB, MSN, MT-CO1, MT-CO2, MTHFD1,
MTHFR, MTOR, MUC15, MUSK, MYC, MYD88, MYDGF, MYSM1, NAAA, NAP1L2, NAT9, NCF1, NCF2, NCF4, NELL2, NEUROD1, NFATC2, NFE2L2, NFKB1, NGF, NHERF1, NLRP1, NLRP10, NLRP3, NOD2,
NOS1, NOS2, NOS3, NOTCH1, NOTCH2, NPL, NPM1, NPNT, NPSR1, NPTN, NR0B2, NR1I2, NR3C1, NRP1, NRROS, NSMCE3, NSUN2, NTF4, NTRK1, NTS, NTSR1, NXF1, OAS2, OGA, OPRM1,
ORAI1, ORM1, OSM, OTUD7B, OTULINL, OVOL1, PACC1, PAEP, PAH, PCCA, PCCB, PCDH1, PCSK7, PDC, PDE4A, PDE4B, PDE4D, PDE7A, PDLIM7, PDYN, PDZK1, PDZK1IP1, PF4, PFDN4, PGD,
PGM3, PHF11, PHF19, PHGDH, PI3, PIAS1, PIGX, PIK3R1, PITPNM2, PKP2, PLA2G1B, PLA2G2E, PLA2G4D, PLA2G7, PLB1, PLCB3, PLCL1, PLD3, PLG, PLXNB2, PLXNC1, POLDIP2, POLE, POLG, POLI,
POMC, POSTN, PPARA, PPARG, PPBP, PPCDC, PRDM16, PRKRA, PRPF40A, PRR5L, PRSS3, PSEN2, PSENEN, PSIP1, PSMD7, PTGDR, PTGDR2, PTGDS, PTGS2, PTH, PTPN22, PTPN6, PTPRC, PTPRD, PTPRK,
QPCT, RAB31, RABEPK, RAC1, RAD50, RAD51B, RAI1, RAPSN, RASA1, RBM45, RBP2, RBPJ, REL, RELA, RERE, RETN, RGCC, RHCE, RIT1, RMI2, RNASE2, RNASE3, RNASE7, RNF113A, RNF19A,
RORA, ROS1, RPE65, RPS20, RPSA, RPTN, RTEL1, RTTN, RUNX1, RUNX3, S100A1, S100A11, S100A7, S100A8, S100A9, S100B, SAA1, SAA2, SARDH, SATB1, SBDS, SBSN, SCGB1A1, SEA, SEC14L2,
SELE, SELENOS, SELP, SEMA4A, SERPINA1, SERPINB3, SERPINB4, SESTD1, SETBP1, SGF29, SGSM3, SH2B1, SHARPIN, SIGLEC7, SIK1, SIK3, SIRT1, SLAMF1, SLC11A1, SLC15A2, SLC26A3, SLC27A4, SLC2A2, SLC30A2, SLC35D1,
SLC35G1, SLC39A8, SLC52A1, SLC5A2, SLC6A15, SLC6A4, SLCO2A1, SLCO6A1, SLURP1, SMAD3, SMAD4, SMAD7, SMARCA2, SMG6, SMIM10L2A, SMIM10L2B, SOAT1, SOCS1, SOCS3, SOCS5, SOD3, SOSTDC1, SOX9, SP1, SPINK5,
SPINK6, SPINK7, SPPL3, SPRR1A, SPRR2B, SPRR2E, SPRR3, SRD5A3, SRL, SRP54, SRR, STAT1, STAT2, STAT3, STAT4, STAT5A, STAT5B, STAT6, STS, SUFU, SUOX, SYK, SYT1, TAC1, TACR1,
TAP1, TAP2, TASOR, TBC1D4, TBCA, TBX21, TBXA2R, TCF3, TCN1, TEF, TESPA1, TFIP11, TGFA, TGFB1, TGFB2, TGFBR1, TGM1, TGM3, TGM5, TIMD4, TIMELESS, TLCD3B, TLR1, TLR2, TLR3,
TLR4, TLR5, TLR6, TLR9, TMEM232, TMEM79, TMTC2, TNC, TNF, TNFAIP3, TNFAIP8, TNFRSF11A, TNFRSF12A, TNFRSF14, TNFRSF18, TNFRSF1A, TNFRSF1B, TNFRSF4, TNFRSF8, TNFSF12, TNFSF12-TNFSF13, TNFSF14, TNFSF15, TNFSF4, TNFSF8,
TNIP1, TOX, TP53, TP63, TPI1, TPT1, TRAF6, TRAP, TRAT1, TREM1, TRIM32, TRPA1, TRPM1, TRPM8, TRPV1, TRPV3, TSLIG2, TSLP, TTC28, TUBB4B, TWIST1, TYK2, TYR, UBA5, UBASH3A,
UBASH3B, UBD, UBE2E2, UGT1A9, UNC80, USO1, UVRAG, VAMP3, VAMP8, VCAM1, VDR, VEGFA, VEGFC, VIP, VIPR2, VNN1, VNN2, VSTM1, WAS, WASL, WDPCP, WDR26, WIPF1, WNK1, XPR1,
YWHAE, YWHAZ, ZAP70, ZBTB38, ZBTB46, ZBTB7B, ZDHHC12, ZDHHC13, ZNF217, ZNF365, ZNF652, ZNF800

Gene list: Eczema
Link: https://www.disgenet.org/browser/0/1/0/C0936250
